Organism: Homo sapiens
Source: GeneSigDB
Tissue: Viral
Study organism: Human
Platform: multiple platforms
Source paper: PMID 17404395, TableS1d1

Genes (94):
PTK2B NET1 SLC43A3 PTBP3 CTC-497E21.4 PSAP FBXO11 GTF2I KCNK12 AC008074.1 SMARCD2 KIF5C FCER1A PITRM1 MIER2 PCNX1 CBLIF GSR PHGDH UHMK1 GDNF CORO6 RP1-80B9.2 ANPEP ANKFY1
HLA-C CRCP BCL7B POPDC2 DIAPH1 HSPB1 PTPN11 GOLGA4 RAB11B PPP1R9B TTTY6 FGF12 PGAM1 RAB3A ADH1B CD276 PABPC1 HCG11 KCNN3 RP11-677M14.5 FAM217B PTGER1 PRRC2A SDHAF4 RP3-395M20.8
RAB9B NDUFV3 SMYD3 SRRT NPC1 FBXO27 SLC38A2 RGS2 GNS GNG8 MYH9 OPTC HOXB8 PPP4C TNFRSF12A CORO2A BAX PTPN14 EIF4A3 EIF5A POMC SEC61A1 TSNAX TRPV2 HDC
MED6 EMSY RPS4X PAPOLA HMGCS1 TNKS2 RAB38 STXBP5 USP10 TUB DDAH1 SLK EIF2S3 VCY PPP1R17 MRPL45 ADAM15 LSS KDELR1

Signature: Viral_Chen07_144genes
Supplemental Table 1: HBx Unique Genes  categorized according to function  revealed that HBx structural or NS proteins affected cell regulation  which includes processes such as proliferation and apoptosis  and also immune response and host defense genes were also affected
